regulation of receptor catabolic process
Homo sapiens, Harmonizome dataset GO Biological Process Annotations

Any process that modulates the frequency, rate or extent of receptor catabolic process. (Gene Ontology, GO_2000644)

Link: http://amigo.geneontology.org/amigo/term/GO:2000644
Set type: biological process
Association: gene-biological process associations from curated gene annotations
Measurement: association by literature curation

Genes (7):
ANXA2, APOE, FURIN, MTMR2, MYLIP, PCSK9, PTPN1
